Organism: Mus musculus
Source: miEAA, miRPathDB GO Biological process mature

microRNAs (23):
- mmu-miR-28a-5p
- mmu-miR-23b-3p
- mmu-miR-3109-3p
- mmu-miR-1949
- mmu-miR-324-5p
- mmu-miR-135a-5p
- mmu-miR-1191b-3p
- mmu-miR-708-5p
- mmu-miR-3058-5p
- mmu-miR-3079-5p
- mmu-miR-153-3p
- mmu-miR-130b-3p
- mmu-miR-34b-3p
- mmu-miR-582-5p
- mmu-miR-130a-3p
- mmu-miR-301a-3p
- mmu-miR-135b-5p
- mmu-miR-1901
- mmu-miR-532-5p
- mmu-miR-1224-5p
- mmu-miR-7650-3p
- mmu-miR-1843a-5p
- mmu-miR-5128

microRNA set: camera-type eye development
